Organism: Homo sapiens
Source: Enrichr library DisGeNET
Set type: genes associated with a disease
Resource: https://www.disgenet.org

Genes (34):
- CRISP2 (cysteine rich secretory protein 2)
- CDC25B (cell division cycle 25B)
- CFAP298 (cilia and flagella associated protein 298)
- STRC (stereocilin)
- WDR20 (WD repeat domain 20)
- MT-CYB (mitochondrially encoded cytochrome b)
- AKAP4 (A-kinase anchoring protein 4)
- SUN5 (Sad1 and UNC84 domain containing 5)
- HNF1B (HNF1 homeobox B)
- ACE (angiotensin I converting enzyme)
- SEPTIN12
- NANOS1 (nanos C2HC-type zinc finger 1)
- TEKT4 (tektin 4)
- CTCF (CCCTC-binding factor)
- MIR27B (microRNA 27b)
- PATE1 (prostate and testis expressed 1)
- SLC26A8 (solute carrier family 26 member 8)
- CDAN1 (codanin 1)
- GSTT1 (glutathione S-transferase theta 1)
- PRDX2 (peroxiredoxin 2)
- ZMYND10 (zinc finger MYND-type containing 10)
- CLU (clusterin)
- DNAAF11 (dynein axonemal assembly factor 11)
- CFTR (CF transmembrane conductance regulator)
- NOS3 (nitric oxide synthase 3)
- TEKT2 (tektin 2)
- CATSPER2 (cation channel sperm associated 2)
- GALNTL5 (polypeptide N-acetylgalactosaminyltransferase like 5)
- CATSPER1 (cation channel sperm associated 1)
- BSCL2 (BSCL2 lipid droplet biogenesis associated, seipin)
- PLAU (plasminogen activator, urokinase)
- MIRLET7B (microRNA let-7b)
- AURKB (aurora kinase B)
- DAZL (deleted in azoospermia like)

Gene list: Asthenozoospermia
